PMC6824249-supp Mcs.A004580 Supplemental Tables.docx-0-AKT1 AKT1
Homo sapiens, Enrichr library Rummagene kinases

Study: PMC6824249
Set type: gene sets mined from supplementary tables of open-access papers
Resource: https://rummagene.com/

Genes (63):
PIK3CG, RAD51, KRAS, CD274, TYK2, ARID5B, HSPA5, RICTOR, EDNRB, DNMT3A, KIT, MAP3K9, DDR2, AR, SYK, ESR1, POLE, SDHB, CCN6, RRAGC, MEN1, PRKN, H3C14, TNFRSF14, CDK4,
MPL, CTNNB1, FGF3, SPRED1, PTPRB, SOS1, H3C15, FH, MAP2K1, GNAQ, CDKN2C, TET2, INPP4B, BCOR, H3-5, ATRX, ERBB3, BRIP1, SMARCA4, EPHA2, PRKDC, SIN3A, FAT1, TENT5C, GATA1,
ZBTB20, CHEK2, PRDM1, NOTCH3, NF2, TSC1, NAV3, RB1, IKBKE, CREB1, H3-3A, BARD1, H3C13
